GO term: translation release factor activity
Species: Mus musculus
Database: Gene Ontology annotations
Description: Involved in catalyzing the release of a nascent polypeptide chain from a ribosome.
Identifier: GO:0003747
Parent terms: is a translation termination factor activity
Child terms with annotated genes: translation release factor activity, codon specific (4); translation release factor activity, codon nonspecific (1)
Aspect: molecular function
Evidence codes: IBA biological aspect of ancestor; IEA electronic annotation; ISO sequence orthology; ISS sequence or structural similarity

Genes annotated directly (7):
- Etf1 (eukaryotic translation termination factor 1): enables, IEA; ISO
- Gspt1 (G1 to S phase transition 1): enables, ISS; IBA; IEA; ISO
- Gspt2 (G1 to S phase transition 2): enables, IBA; IEA; ISO
- Mrpl58 (mitochondrial ribosomal protein L58): enables, IEA; ISO
- Mtrf1 (mitochondrial translational release factor 1): enables, IEA
- Mtrf1l (mitochondrial translational release factor 1-like): enables, IEA; ISS; ISO
- Mtrfr (mitochondrial translation release factor in rescue): enables, IEA

Complexes and other annotated entities (1):
- ERF1-ERF3 translation release factor complex, Gspt2 variant: enables, ISS
